# negative regulation of L-glutamine biosynthetic process

Organism: Bos taurus
Source: Gene Ontology annotations
Aspect: biological process
Evidence codes: IEA electronic annotation

Any process that stops, prevents or reduces the frequency, rate or extent of L-glutamine biosynthesis.

Genes annotated directly (1):
- ATCAY (ATCAY kinesin light chain interacting caytaxin): involved in, IEA

Identifier: GO:0062133
Parent terms: is a negative regulation of small molecule metabolic process; is a regulation of L-glutamine biosynthetic process; is a negative regulation of amino acid biosynthetic process
Regulates: negatively regulates L-glutamine biosynthetic process
